# MAGEF1

Organism: Homo sapiens
Source: miEAA, miRTarBase mature

microRNAs (15):
- hsa-miR-524-5p
- hsa-miR-22-5p
- hsa-miR-545-3p
- hsa-miR-548t-3p
- hsa-miR-548p
- hsa-miR-615-3p
- hsa-miR-520d-5p
- hsa-miR-548ap-3p
- hsa-miR-148a-5p
- hsa-miR-548o-3p
- hsa-miR-361-5p
- hsa-miR-1323
- hsa-miR-548aa
- hsa-miR-634
- hsa-miR-5584-3p
